mantle zone of SeDg
Mus musculus, Enrichr library Allen Brain Atlas

Set type: genes expressed above or below the brain average in a brain structure
Resource: http://www.brain-map.org/

Up-regulated or higher (301):
Cd53, Elmo1, Six3, Crip1, Il1rl2, C17ORF58, Sertad4, Mchr1, Isoc1, Sgcd, Tyms, Itgb1bp1, Tbx2, Srsf7, Gal, Dock10, Dhfr, Orc5, Tac2, Atp11b, Ddx52, Tcerg1l, Ntrk1, Npy2r, Adamts18,
Apobec4, Ucp1, C22ORF23, Slc26a3, ZNF267, Hmgb4, Cebpe, Zbtb2, Coq8b, Ar, Crabp1, Mest, Htr7, ZNF483, Ngb, Rpl3l, Gpr22, Ncaph, Mesp1, Dock6, Slc25a24, Tacr3, Zfp667, Grm7, Galr1,
Adam28, Trim55, Neto1, Rgs9bp, Ldoc1, Mmp3, Rxfp3, TAS2R1, Lhx6, Klhl10, C14ORF80, Hyal2, Pik3cg, Acer3, Adora2a, Gbx1, C1qc, Alppl2, Aadac, Vat1, Bicdl2, Mn1, Arhgap27, Itih3, Nipal4,
Hsd3b1, Txnrd2, Slc5a11, Colec11, Trp73, Col2a1, Ebf4, Prss37, Arl6, Dlx6, Nt5dc1, Kcna5, Peli1, Lancl3, Phka1, Tm4sf20, Wnt3a, Cnot10, Zcchc12, Sema3c, Pacrgl, Chmp1b, Gpr88, Hoxa10, Gtf2h1,
Slc18a3, Tpo, Mpo, C1qtnf3, Tex22, Sesn3, Efhd1, Spag11b, Tgfbr1, Gnb4, Naaladl2, Fbxl4, Or52i2, Rgs20, S100pbp, Gtf3c6, Jmjd8, Wnt16, Nlrc5, Ascl1, C2ORF44, Pcdh8, Tbc1d16, Wfdc9, Nrg4,
Flrt3, Ttll4, Or6s1, Ercc8, Vav1, Tac1, Gad2, Gtsf1l, Nhej1, Spink1, Haus4, Bcl11b, Pdik1l, Tmem190, Sigirr, Svbp, Tmem86a, Gpr83, Sardh, Scara5, Drd1, Pex7, Ngfr, Hao2, Idh1,
Elfn1, C20ORF141, Rpf2, Tmem183a, Pnma2, Cabyr, Tfap2e, Sytl5, Tox4, OR1I1, Trat1, Oprk1, Ric8b, Ap4m1, Nr2c1, Epm2aip1, C12ORF60, Zng1, Gnb3, Drd2, Pde10a, Apex2, Vwa5a, Nab1, Dgat2,
Hap1, Nnat, Fam53a, Or6f1, Nenf, Pdyn, Slc17a8, Gpc3, Ripk3, Peg10, Htr4, Blcap, Kprp, Txndc5, Gad1, Magohb, Gpr149, Sycn, Kcnq5, Cln3, Itprip, Drd3, Itgam, Col6a1, Slc6a1,
Rgs9, Eno4, Fgf6, Rtl3, Klhl5, Atxn1, Cyp26a1, C19ORF24, Il17b, Muc13, Mttp, C20ORF195, Nts, Chad, Ccn4, Depdc7, Tacr1, Hscb, Adcy5, Cop1, Insyn2a, Nt5c1b, Tcf21, Zbtb20, Gnai2,
Krt15, Arx, Khk, Il36a, Syde2, Cdca7, Tbc1d10c, Sass6, Rps21, Smc5, Penk, Slc40a1, Mypn, Golga5, Isl1, Gprin3, Thumpd1, Pla2g3, Rps6ka2, Gpr6, Rab3b, Chrna2, Bex4, Ezr, Ssbp4,
Rgs10, P2ry10, Lmod3, Slc32a1, Kti12, Ctns, Pik3ip1, Alox12, Zmym3, Cdh8, Zbp1, Cartpt, Tifa, Gabrg1, Slc67a2, Cenph, Daam1, Lypd1, Nupr1, Gnal, Tmem161b, Wnt2, Col9a2, Fgd6, Ccdc6,
Sell, Ufsp1, Actrt2, Or51a7, Morn1, Ecel1, Ppp1r2, Klhl7, Sla2, Klhl29, Zscan20, Wfs1, Plekha7, Phospho2, Tnfsf14, Pwp1, Slc10a4, Plac1, Erlin1, Tbxa2r, Ca11, Lmln, Rgs2, Mettl1, Serpina9,
Ifit1bl2

Down-regulated or lower (300):
A1bg, Aard, Abcb8, Acaca, Acox2, Adcy4, Adora1, Adprhl1, Akap13, Aldh7a1, Allc, Anks1, Aoc2, Ap1g2, Ap3m1, Apba1, Apbb2, Arap2, Arl6ip4, Armc3, Arsa, Ascc3, Atp9b, Bbs1, Bdh2,
C16ORF59, C17ORF97, C2cd2, C4ORF50, Carmil2, Cbx8, Ccdc39, Ccdc43, Ccdc87, Cd164l2, Cda, Cdk5rap2, Cdr2, Cep57, Chek2, Clasp1, Cnot2, Coq3, Cpeb1, Cript, Crisp1, Csnk1d, Cttn, Cwf19l2, Cxxc5,
Dapk3, Dars1, Dhx37, Dok4, Drg2, Dsn1, Dync2i1, Eaf1, Edem3, Eef1akmt1, Eif2b3, Eif4b, Ell2, Elp4, Eme1, Eml4, Eri1, Exoc8, Fam8a1, Fbln5, Fbln7, Fbxl15, Fbxo16, Fgf13, Fn3k,
Foxi1, Foxi2, Foxk2, Foxr2, Frmpd1, Gal3st4, Gale, Galnt9, Gbf1, Ggps1, Glb1, Glrx3, Glrx5, Gls2, Gls, Gnptab, Golt1a, Gpatch2, Grk2, Gtf2h5, Gtpbp3, Hdac4, Hddc2, Hdhd3, Helb, Hmbox1,
Hsh2d, Htra2, Ica1, Inhbb, Insr, Ints6l, Invs, Iqub, Itga7, Itgb6, Itsn2, Jund, Katnb1, Kcnj3, Kcnn1, Kcnq2, Kctd18, Kctd3, KIAA1522, Kif13b, Kif1c, Klhl26, Kpna1, Krt73, Krt8,
Larp6, Lax1, Lepr, Lig3, Lman2, Lrrcc1, Lrrfip1, Luzp2, Lysmd2, Mapk13, Mbd1, Mcm2, Med20, Mmaa, Mob4, Mon1a, Mpdz, Mreg, Mrpl47, Mrps34, Mrrf, Mtch2, Mthfsd, Myf6, Myo7a,
Necab3, Neurl3, Nfic, Nmnat1, Nol10, Nop10, Nox3, Nploc4, Npnt, Nrn1, Nsrp1, Ogfrl1, Opa3, Orai3, Osgepl1, Ostn, Pakap, Papln, Parg, Pars2, Patj, Pdgfa, Pirt, Pla2g7, Plxdc1,
Poglut1, Polr1c, Polr2a, Polr3k, Pomp, Ppfibp2, Ppil3, Prdm15, Preb, Prokr1, Prr5l, Prss58, Psmb3, Psmd9, Pgf, Ptpn14, Ptpn3, Purg, Qtman, Rab10, Rad1, Ralgapa1, Ranbp3, Rbfa, Rbm8a,
Rbmx, Recql4, Rgs6, Rhobtb1, Rims1, Rnd3, Rnf217, Rpa1, Rpgrip1, Runx1, Rwdd1, Sack1e, Sall2, Scamp1, Scel, Scrt2, Sec23a, Sec24b, Septin5, Septin7, Sgpl1, Sh2b2, Sh3bgrl2, Shisa4, Shprh,
Slc17a3, Slc2a6, Slc30a3, Slc6a8, Smg6, Snap23, Snap29, Spa17, Spata4, Spg11, Spred2, Srl, Srp19, Ssna1, Sstr5, St3gal6, Stard10, Stk39, Suds3, Sv2b, Taf3, Tapt1, Tas1r2, Tbc1d1, Tbl1xr1,
Tdp2, Tdrd9, Telo2, Tgif1, Tigd5, Tle6, Tmem216, Tmem8b, Tnks2, Tns2, Tomm22, Tpcn1, Trim14, Tsc22d4, Tsen2, Tspan12, Ttll7, Tyk2, Ubap1, Ube2g1, Ubxn8, Ugt1a6a, Unc119b, Uncx, Urb2,
Vax2, Vgll4, Vps13a, Vti1a, Wdr89, Wrap53, Yeats2, Yeats4, Yipf2, Zbtb26, Zbtb4, Zc3hav1l, Zcchc2, Zfp128, Zfp2, Zfp609, Zfp639, Zfp652, Zkscan3, Zkscan6, Zmat3, ZNF266, ZNF565, ZNF665
